Pseudocerastes persicus: curated Gene Ontology annotations
Source: UniProt-GOA
Evidence codes: EXP inferred from experiment; IDA direct assay

extracellular region (cellular component, GO:0005576)
- P82972 (Natriuretic peptide PNP): located in, IDA PMID:14741349
- C0HLB2 (Kunitz-type serine protease inhibitor PPTI): located in, EXP PMID:30452896

receptor ligand activity (molecular function, GO:0048018)
- P82972: enables, IDA (has input UniProtKB:P18910) PMID:14741349

toxin activity (molecular function, GO:0090729)
- P82972: enables, IDA PMID:14741349

venom-mediated activation of G protein-coupled receptor signaling pathway (biological process, GO:0044514)
- P82972: involved in, IDA PMID:14741349

venom-mediated vasodilation (biological process, GO:0044551)
- P82972: involved in, IDA PMID:14741349
